PMC4046179 F5
Homo sapiens, Enrichr library PFOCR Pathways 2023

Study: PMC4046179
Set type: genes read from a pathway figure of a published paper
Resource: https://pfocr.wikipathways.org/

Genes (9):
COX6B1, CYC1, PDGFB, SDHA, SDHB, SDHC, SI, UQCRH, UQCRH-PS1
